# regulation of apoptotic process involved in outflow tract morphogenesis

Organism: Rattus norvegicus
Source: Gene Ontology annotations
Aspect: biological process
Evidence codes: ISO sequence orthology

Any process that modulates the frequency, rate or extent of apoptotic process involved in outflow tract morphogenesis.

Genes annotated directly (1):
- Tgfb2 (transforming growth factor, beta 2): involved in, ISO

Further genes annotated to more specific terms (2):
- Foxc1 (forkhead box C1)
- Foxc2 (forkhead box C2)

Identifier: GO:1902256
Parent terms: is a regulation of apoptotic process involved in development
Regulates: regulates apoptotic process involved in outflow tract morphogenesis
Child terms with annotated genes: negative regulation of apoptotic process involved in outflow tract morphogenesis (2)
